Gene list: Impaired Spatial Working Memory MP:0014370
Species: Mus musculus
Database: Enrichr library MGI Mammalian Phenotype Level 4 2024
Set type: genes associated with a phenotype
Resource: http://www.informatics.jax.org/

Genes (9):
- Camk2a (calcium/calmodulin-dependent protein kinase II alpha)
- CHRFAM7A
- Dlg4 (discs large MAGUK scaffold protein 4)
- Hprt1 (hypoxanthine phosphoribosyltransferase 1)
- Itm2b (integral membrane protein 2B)
- Ldlr (low density lipoprotein receptor)
- Rtl4 (retrotransposon Gag like 4)
- Slc6a1 (solute carrier family 6 (neurotransmitter transporter, GABA), member 1)
- Son (Son DNA binding protein)
